GO0043653 mitochondrial fragmentation involved in apoptotic process
Homo sapiens, miEAA, miRWalk GO mature

microRNAs (16):
- hsa-miR-25-3p
- hsa-miR-145-5p
- hsa-miR-484
- hsa-miR-615-3p
- hsa-miR-32-5p
- hsa-miR-1-3p
- hsa-miR-505-3p
- hsa-miR-504-5p
- hsa-miR-155-5p
- hsa-miR-122-5p
- hsa-miR-30a-5p
- hsa-miR-148b-3p
- hsa-miR-221-3p
- hsa-miR-10a-5p
- hsa-miR-296-5p
- hsa-miR-365a-3p
